# TG(16:0/20:4(8Z,11Z,14Z,17Z)/20:1(11Z))

Organism: Homo sapiens
Source: Harmonizome dataset HMDB Metabolites of Enzymes
Set type: metabolite
Association: protein-metabolite associations by manual literature curation
Measurement: association by literature curation

Genes (34):
CPT2, LIPG, MOGAT1, SLC27A1, LIPE, APOE, LPL, APOB, PNLIP, CETP, PNPLA3, CEL, PNLIPRP1, MOGAT2, CPT1A, APOC3, PNLIPRP2, DGAT2, MTTP, MOGAT3, PLB1, LIPF, CES1, MGLL, APOA5,
P4HB, CD36, LIPA, APOA4, LIPC, APOA1, PNPLA4, CPT1B, DGAT1

Link: http://www.hmdb.ca/metabolites/HMDB44538
